Organism: Arabidopsis thaliana
Source: Gene Ontology annotations
Aspect: biological process
Evidence codes: IMP mutant phenotype

Genes annotated directly (1):
- TIF3H1 (translation initiation factor 3 subunit H1): involved in, IMP PMID:15548739; IMP PMID:23524850

GO term: positive regulation of translational initiation
Any process that activates or increases the frequency, rate or extent of translational initiation.
Identifier: GO:0045948
Synonyms: up regulation of translational initiation; up-regulation of translational initiation; upregulation of translational initiation
Parent terms: is a regulation of translational initiation; is a positive regulation of translation
Regulates: positively regulates translational initiation
